establishment or maintenance of cell polarity
Schizosaccharomyces pombe, Gene Ontology annotations

Any cellular process that results in the specification, formation or maintenance of anisotropic intracellular organization or cell growth patterns.

Identifier: GO:0007163
Parent terms: is a cellular process
Child terms with annotated genes: establishment of cell polarity (20); maintenance of cell polarity (3); establishment or maintenance of cytoskeleton polarity (12); establishment or maintenance of bipolar cell polarity (13); establishment or maintenance of cell polarity regulating cell shape (1)
Aspect: biological process
Evidence codes: IBA biological aspect of ancestor; IEA electronic annotation; IGI genetic interaction; IMP mutant phenotype; NAS non-traceable author statement

Genes annotated directly (15):
- arc3 (ARP2/3 actin-organizing complex subunit Arc21): involved in, IMP PMID:21449051
- cka1 (serine/threonine protein kinase Cka1): involved in, IMP PMID:8187760
- efc25 (Ras guanine nucleotide exchange factor efc25): involved in, IGI with ras1 PMID:12052869; IMP PMID:9256078
- hob1 (BAR adaptor protein Hob1): involved in, IGI with nak1 PMID:15615784
- kin1 (MARK/PAR-1 kinase Kin1): involved in, IMP PMID:2236039
- klp3 (kinesin-like protein Klp3): involved in, IMP PMID:15850809
- mal3 (microtubule-binding protein Mal3): involved in, NAS PMID:36536175
- nak1 (PAK-like kinase Nak1): involved in, IMP PMID:12427731; IMP PMID:15731009
- ras1 (GTPase Ras1): involved in, IGI with efc25 PMID:12052869; IBA
- rho2 (Rho family GTPase Rho2): involved in, IEA
- rho3 (Rho family GTPase Rho3): involved in, IMP PMID:12415007; IEA
- scs2 (VAP family protein): involved in, IMP PMID:29290560
- tea2 (kinesin family plus-end directed microtubule motor Tea2): involved in, IMP PMID:11018050; NAS PMID:36536175
- tip1 (CLIP170 family protein Tip1): involved in, NAS PMID:36536175
- wsp1 (actin assembly factor): involved in, IGI with nak1 PMID:15615784

Genes annotated directly: involved in, IBA (5):
- bit2 (HbrB family protein involved in TOR signaling Bit2)
- bit61 (Protor homolog, Bit61)
- mor2 (morphogenesis protein Mor2)
- mub1 (MYND-type zinc finger protein Mub1)
- orb6 (serine/threonine protein kinase Orb6)

Complexes and other annotated entities (1):
- Tea2 microtubule plus-end tracking complex: involved in, NAS PMID:36536175

Further genes annotated to more specific terms (35):
- tea3 (cell end marker Tea3)
- rga8 (putatiRho-type GTPase-activating protein Rga8)
- fic1 (contractile ring-membrane anchor Fic1)
- osh3 (sterol transfer protein Osh3)
- scd2 (Cdc42 GTPase complex scaffold subunit Scd2)
- tea1 (cell end marker Tea1)
- osh6 (oxysterol binding protein)
- rga4 (Rho-type GTPase-activating protein Rga4)
- pom1 (DYRK family cell polarity protein kinase Pom1)
- skb1 (protein arginine N-methyltransferase Skb1)
- ubx3 (UBX domain-containing protein Ubx3)
- bud6 (actin-interacting protein 3)
- end4 (clathrin adaptor End4)
- tea4 (tip elongation aberrant protein Tea4)
- osh2 (sterol transfer protein Osh2)
- klp2 (kinesin-14 family minus-end directed microtubule motor Klp2)
- arz1 (armadillo repeat-containing zfs1 target protein 1)
- dis1 (TOG/XMAP215 microtubule plus end tracking polymerase Dis1)
- rax2 (cell polarity factor Rax2)
- cdc42 (Rho family GTPase Cdc42)
- zds1 (zds family phosphatase type A regulator Zds1)
- gef1 (RhoGEF for Cdc42 (Gef1))
- rgf1 (RhoGEF family guanine nucleotide exchange factor Rgf1)
- ssp1 (calcium/calmodulin-dependent (CaMKK) protein kinase Ssp1)
- paa1 (serine/threonine protein phosphatase PP2A scaffold subunit Paa1)
- syt22 (guanyl-nucleotide exchange factor)
- scd1 (RhoGEF Scd1)
- spa2 (GTPase-activating protein)
- SPOM_SPBC776.06C (Arf3/6 docking factor)
- cdc15 (F-BAR domain protein Cdc15)
- arf6 (ADP-ribosylation factor-like protein Arf6)
- ucp3 (GTPase-activating protein Ucp3)
- mod5 (Tea1-anchoring protein Mod5)
- alp14 (microtubule polymerase alp14)
- for3 (formin For3)
